Disease: focal segmental glomerulosclerosis 6
Species: Caenorhabditis elegans
Database: Alliance of Genome Resources disease annotations
Description: A focal segmental glomerulosclerosis that has material basis in an autosomal recessive mutation of the MYO1E gene on chromosome 15q22.2.
Identifier: DOID:0111131
Synonyms: FSGS6; MYO1E-RELATED CONDITION
Parent terms: is a autosomal recessive disease; is a focal segmental glomerulosclerosis
Evidence codes: IEA electronic annotation

Associated genes (1):
- hum-1 (Unconventional myosin-Ie): implicated via orthology, IEA based on MYO1E (Hsa)
